# hsa-miR-34b

Organism: Homo sapiens
Source: Harmonizome dataset TargetScan Predicted Nonconserved microRNA Targets
Set type: microRNA
Association: target gene-microRNA associations predicted using nonconserved miRNA seed sequences
Measurement: association by computational motif search

Genes (428):
ZHX1, CYP2C8, YTHDC2, DYNLT5, LRRC31, PABIR2, TSBP1, ZNF98, AUH, HHEX, ZBTB22, POU2F3, SYNJ2, MEST, TAX1BP1, IL12B, MAML2, APOBEC3A, APOBEC3B, ZNF492, RRM2, DNA2, GBP4, RMP64, MTERF1,
FDX1, ZPBP2, CDC42, C1orf146, CTAGE1, SPAG11B, C6orf118, SLC39A9, BTNL9, MYSM1, NEK11, HSD17B4, PIGN, NPTN, OAZ1, KLHL34, NR3C1, SLC25A48, FYRD1, SDE2, PGRMC1, SPAG11A, IGBP1, RLIM, TRAM1L1,
FMO4, BCLAF1, ZMYM2, GPR63, KCNQ3, VPS13A, TRAF5, PBXIP1, BRIX1, LOC391322, ZNF737, DENND4A, SLC7A13, SLC17A4, SERPINB5, MINPP1, ADRB2, G2E3, NPHS1, TMED7, F2RL2, MTF2, GALNTL6, DEMA1, AK7,
NAF1, PABPC4L, PLK4, ENPP3, HADH, AAK1, RPE, LYSMD2, RPEL1, CLK1, IL3RA, CHN2, AICDA, TSHR, KLF10, DNAJC28, PNN, ACYP2, LYPLAL1, CCNC, WDR72, CDK15, STX3, ACAA2, PAQR8,
RPGR, KLHL7, FRRS1, IL6R, HYPK, MARCKS, LMBR1, SLITRK2, SLC6A5, GPR85, MPPED2, CAPZA1, PLCXD3, TSPAN2, CSGALNACT2, SCD5, HINT3, IL20RA, NCOA4, SCN9A, SEMA4F, C9orf40, MCUR1, TMPRSS11A, ZNF257,
CCK, ZNF337, NUP42, GALNT1, BTBD7, PUS1, RNF149, RCN2, ASAH2B, CIMIP1, SVOPL, PALLD, NOP58, STXBP6, ERCC4, VWA8, NEDD9, FGL1, DSG2, AKAP19, MCM9, PMM2, DOCK3, SLC15A5, ENOX2,
MBL2, AKAP9, MID1, DNAJA3, MRPL19, CHMP2B, NINJ2, ASAH2, TSNAX, SLC2A5, LRCH2, FAN1, SYT14, FARP1, CAB39L, DTHD1, ITGAV, SCAF8, ADAMTSL1, CCDC47, PLIN4, DNAAF5, GRIP1, NCAPG2, SSR3,
SRSF10, TBC1D15, DELE1, PLA2G12A, LY75, RAB40B, KRTAP2-4, GRAMD2B, ASPM, ABCA5, SMARCAD1, ECT2, MYOZ2, SETD2, ZNF84, SLC35E2A, PDK1, FCRLA, CEP162, HINFP, LATS2, FTMT, MYO5C, KIF21A, PCDH11X,
RTN4IP1, WDR25, PSMC2, LHX4, B3GNT5, SERTM1, ADGRL3, GPR12, SAMD12, LY75-CD302, GP1BA, IARS1, VPS52, BEST2, CLEC14A, NEURL1, DCK, PLP1, GLB1, MYT1, RFXAP, RNF141, GPALPP1, CD302, USP22,
RBM12B, DDX4, MRPL13, TRPM3, AFDN, SETD3, ANGPTL5, MET, ATP7A, IL1A, MSL1, ESPL1, C3orf52, TENT4B, SLC9A6, HNRNPA1, NLGN4X, DDX60L, PCDHB3, FCGR2A, TATDN3, PDPK1, IAPP, CASD1, ZCCHC14,
CPEB3, FIGNL1, SLC12A1, GCOM1, MYCT1, CBX8, CTNNA1, NLGN4Y, ABI2, ONECUT1, NAPEPLD, N4BP2L2, DPY19L4, ZC3H15, DUSP22, FUT9, TMEM47, ZNF354B, NUP98, AKIRIN1, CCDC121, AGO3, IBTK, PPM1N, CAPN1,
CD55, TARS3, ABITRAM, DDIT4L, PIP5K1B, PSD2, C16orf54, SNX14, SNX30, ARHGAP42, CAMK4, PLEKHA1, TIPRL, LOC286238, MSI2, ARHGAP32, LYRM7, ANKRD20A2P, ANKRD20A1, FSAF1, GOSR2, ANKRD20A4P, CA1, GLUL, KIF2A,
E2F5, PLLP, ANKRD6, CPED1, SOD2, ZIC4, LAMP2, IFT38, ZNF597, PAQR3, DMRTB1, CNGB3, PTP4A1, F13A1, FRMD7, HPRT1, ZNF77, ZDHHC21, COX11, MAP2K4, ZNF800, AP1AR, DCDC1, B3GNT2, CTAGE9,
DMRT1, CTAGE4, TP53BP2, TMEM242, MAGI3, CYP4A11, CCP110, LIMD1, PLCL1, ASXL3, EYA1, PLA2G4D, CCDC186, CAVIN2, RNF207, AUNIP, RBL2, SPDYA, CNTRL, GLO1, CYP4F3, NKIRAS1, ZNF655, GHITM, CBX1,
KRTAP13-2, N4BP3, EDNRA, PCDHB4, ATG4C, GLRX, TRPC6, MARCHF7, ETNK2, RCCD1, TRAPPC11, FBLN7, MMADHC, MICU2, PSMA5, ARL15, ANKS4B, NFATC4, MIS18A, ANGEL2, SGMS1, FHL5, ZC3H13, WBP2NL, CDC14A,
SMAD5, RBMXL2, FKBP11, PWWP2A, ESCO2, DIAPH2, HS3ST5, ARHGEF10, FAM133A, NAP1L1, SERPINA5, FGD5, IYD, TMBIM4, ATRX, CEP112, FRMD3, PPP1R1C, ALKBH8, TFG, ZNF106, AZI2, RELCH, ZNF677, TMEM41B,
SNN, WRAP73, HOXA13, USP31, ZNF195, GEMIN5, NARS1, MTARC1, TMEM232, NCAPG, M6PR, RNF14, HDIP1, MCTS1, SMTNL2, CNBP, TSPAN5, CTCFL, DNAJB14, PRKACB, GDF9, KRT20, RBM25, SRP19, BSDC1,
LYRM9, GCLC, CTAGE6

Link: http://www.targetscan.org/cgi-bin/targetscan/vert_70/targetscan.cgi?mirg=hsa-miR-34b
